Organism: Caenorhabditis elegans
Source: WormEnrichr library GO Biological Process GeneRIF
Set type: genes linked to the term through PubMed papers that mention both

Genes (11):
- aak-2 (5'-AMP-activated protein kinase catalytic subunit alpha-2)
- blmp-1 (B lymphocyte-induced maturation protein 1 homolog)
- clk-1 (NADPH-dependent 3-demethoxyubiquinone 3-hydroxylase, mitochondrial)
- daf-16 (Forkhead box protein O)
- fmo-2 (Flavin-containing monooxygenase)
- glr-1 (Glutamate receptor 1)
- hlh-30 (Helix-loop-helix protein 30)
- mdt-15 (Mediator of RNA polymerase II transcription subunit 15)
- nhr-49 (NR LBD domain-containing protein;Nuclear hormone receptor family member nhr-49)
- pmk-3 (Mitogen-activated protein kinase pmk-3;mitogen-activated protein kinase)
- tald-1 (Transaldolase)

Gene set: cellular respiration (GO:0045333)
